Organism: Xenopus laevis
Source: Alliance of Genome Resources disease annotations
Evidence codes: IEA electronic annotation

Associated genes (2):
- med16.L (mediator complex subunit 16 L homeolog): implicated via orthology, IEA based on MED16 (Hsa)
- med16.S (mediator complex subunit 16 S homeolog): implicated via orthology, IEA based on MED16 (Hsa)

Disease: Guillouet-Gordon syndrome
A syndrome characterized by intellectual disability, speech delay, and/or motor delay of variable severity associated with variable combinations of craniofacial defects, anomalies of the extremities, and heart defects that has material basis in homozygous or compound heterozygous mutation in the MED16 gene on chromosome 19p13.
Identifier: DOID:0070794
Synonyms: GGNS
Parent terms: is a autosomal recessive disease; is a intellectual disability; is a syndrome; is a Language Development Disorders; is a Motor Disorders
